# positive regulation of G2/M transition of mitotic cell cycle involved in cellular response to nitrogen starvation

Organism: Schizosaccharomyces pombe
Source: Gene Ontology annotations
Aspect: biological process
Evidence codes: IMP mutant phenotype

Any positive regulation of G2/M transition of mitotic cell cycle that is involved in cellular response to nitrogen starvation.

Genes annotated directly (2):
- igo1 (serine/threonine protein phosphatase inhibitor Igo1): involved in, IMP (happens during cellular response to nitrogen starvation) PMID:26776736
- ppk18 (serine/threonine protein kinase Ppk18): involved in, IMP (happens during cellular response to nitrogen starvation) PMID:26776736

Identifier: GO:1905287
Synonyms: positive regulation of mitotic entry involved in cellular response to nitrogen starvation
Parent terms: is a positive regulation of G2/M transition of mitotic cell cycle; part of cellular response to nitrogen starvation
